# FAM200B (zinc finger BED-type containing 11)

Organism: Homo sapiens
Source: ChEA3 tissue library, upper GI
Content: genes co-expressed with the factor in samples of this tissue

Co-expressed genes (300):
COX7A2, WFDC2, RP11-365D9.1, ZNF285, PCMTD1P2, RP11-44F21.4, UQCR10, RP3-405J10.5, SUMO4, CHST9, SCGB1A1, ATP5PDP4, RP11-392P7.1, RPS10P28, WDR83OS, AC004556.1, RAX2, CHN2, TPSG1, ELF5, ALOX5, ZNF599, C20orf96, RPL38, GTF2IRD1P1,
RP11-550C4.4, MAPDA, DHRS12, RAB9A, RFESD, RP11-267M23.7, AC009313.2, HORMAD2, RP11-505K1.1, KATNBL1P2, SINHCAFP2, UCMA, CLDN10, AK8, RPL27, RPL36, PYY, RPL35P1, AC007325.2, POMP, DALRD3, SERF2, EIF3CL, TGDS, ANKRD65,
POLR2L, TRAPPC4, ATP5PB, HEATR4, KNDC1, UQCRQ, BABAM1, PDE6G, HHIPL1, UPK2, TASL, TCF25, RPS26, FSTL4, ZSCAN1, DRD4, RPS20, DGCR6, CA11, ATP5MGL, NUDT22, RPEL1, RPL36A, TFF3, COX5B,
RPL32P3, OFCC1, MYO16, C4orf36, COX20, LYN, LSM6, SELENOH, SLC22A8, SKP1, COMMD6, RP11-288G3.3, CEACAM6, RPL28, MSI2, DEGS2, RP11-330L19.1, SPAG4, FAM221A, FOXJ1, RP11-460I13.6, ZNF114, UBE2FP3, MTARC2, UPK1B,
JTB, NDUFA12, RP11-377D9.1, RPL12P35, RP11-543B16.1, NIPSNAP3B, RNF139, HYPK, SINHCAFP1, PHF7, ETFDH, TSPAN6, DTWD1, RPS18, CSTF3, FKBP6, NPRL2, OR2AL1P, IGF2, RPS26P15, CEP41, OR5T3, RPS15, MTRNR2L12, HSFY1,
RP11-124D2.7, CFAP161, RPS15A, MPLKIP, KCTD9P4, NKAPD1, RP11-52B19.10, ATG10, RPL3P4, CFAP68, RP11-468E2.2, SIDT1, CIRSR, CHKB-CPT1B, PKNOX1, ATP5MJ, SUB1, RPL24, RPL24P7, MPP7, PLXDC1, TMEM258, AC092638.2, PTGES3, XRRA1,
GOLGA7, RPS9, FUT3, KCNH8, HNRNPA1P3, METTL22, EIF3K, DEUP1, INIP, ARLN, NMU, RPS3AP12, PET100, KMT2E, MLLT10, RBIS, PRR5L, PTTG2, MRPS31, ZNF347, METTL5, CEP70, RP11-359H18.2, TXN, RP11-640N20.6,
GABRG3, NDUFA1, ANGPT2, GGPS1, NDUFA3, FRA10AC1, MYCL, RIMKLA, AC127070.1, BACC1, CTD-3193K9.1, RPL9P3, USP26, RP11-115N12.1, RP11-1396O13.1, RPL5P31, RGPD1, RP11-560B16.5, FDX1P1, RP11-713C19.2, BRD7P2, OARD1, PEX39, C1orf56, ALCAM,
TMEM26, EVL, RSPH9, RPL9P28, RCN2, TIMM22, CTC-308K20.4, AC022182.2, TNFSF11, NDUFA2, TRAF6, RPL7P41, CHRNE, OST4, SYP, ZFP82, NACA4P, NUDC, CDC20B, RP11-102M11.1, TERF2IP, KRT10, COXFA4, AC073072.7, SLC26A8,
DDX55, TOMM7, ALG6, MRPL34, ACKR4, SEC62, PUM1, KBTBD3, MC2R, MRPL55, DNAJC25, CYB5A, MPC2, NPC2, ACTL11P, FBL, RSF1, POU3F4, SNRPB2, TIMM10, UBQLN2, CETN2, RP11-546M4.1, RPL12P8, FBXL13,
MRPS28, RP9, NDUFAF5, RPL27A, HMGN1, COX6C, ECI1, RPL12P38, CAPSL, NEXMIF, SLC9A6, FSAF1, ACTR3C, EPHX2, BAMBI, CNTFR, H2BC16P, PSMB1, DRC2, FBXL2, MBL1P, ALG5, ESF1, RPAIN, VCF2,
UQCC2, ATP5MG, ZNF585B, MAGEL2, SNRPE, HEBP1, TNFRSF9, RPL13AP5, FUOM, DAD1, SLC25A21, CADM1, ZNF22, MTND5P10, DBI, GAPDHP74, SPATA18, PAOX, RPS25, C22orf15, RPL34P6, NDUFA7, RPL14, WNT4, RP11-341N2.5
